Organism: Mus musculus
Source: MSigDB 2026.2.Mm, GO biological process

Members (282):
Aacs, Abat, Abca12, Abcc8, Abcg1, Acsl4, Acvr1c, Adcy5, Adcy8, Adcyap1, Adora1, Adra2a, Agt, Aimp1, Aldoa, Alox5, Anxa5, Apln, Arhgef7, Arrb1, Atg7, Bad, Baiap3, Bglap2, Birc5,
Blk, Bmal1, Brsk2, C1qtnf12, C2cd2l, Cacna1c, Cacna1d, Cacna1e, Cacna2d1, Cacng4, Camk2n1, Camp, Capn10, Car2, Cartpt, Cask, Casr, Cckar, Cckbr, Ccl5, Ccn3, Cd38, Cd74, Cdk16, Cela2a,
Chd7, Chga, Clcf1, Clock, Cnr1, Cpt1a, Crh, Crhbp, Crhr1, Crhr2, Doc2b, Drd2, Dynll1, Ecrg4, Efna5, Egfr, Eipr1, Ensa, Eny2, Epha5, Fam3d, Ffar1, Ffar2, Ffar3, Ffar4,
Fga, Fgb, Fgg, Fkbp1b, Foxa2, Foxo1, Fto, G6pc2, Gabbr1, Gcg, Gck, Ghrh, Ghrhr, Ghrl, Ghsr, Gip, Gipr, Gja1, Glp1r, Glrx, Glud1, Glul, Gm28040, Gnao1, Gnas,
Gnaz, Gper1, Gpld1, Gpr27, Gpr39, Gpr68, Gprc6a, Grp, Hadh, Hcfc1, Hdac1, Hfe, Hif1a, Hmga2, Hmgcr, Hmgn3, Hnf1a, Hnf4a, Htr2c, Ifng, Il10, Il10ra, Il1b, Il6, Ildr1,
Inhbb, Irs1, Irs2, Isl1, Itsn1, Jagn1, Jak2, Kalrn, Kcnb1, Kcnj11, Kcnj6, Kcnk16, Kcnq1, Kif5b, Klf7, Lep, Lepr, Lif, Lrp1, Lrp5, Lrrc8a, Madd, Map4k4, Mcu, Midn,
Mir130a, Mir200a, Mir410, Mlxipl, Mpc2, Mrgpre, Mtnr1a, Mtnr1b, Mup1, Mup11, Mup2, Mup3, Mup4, Mup5, Myh9, Myrip, Myt1, Nadk, Ncoa6, Ndufaf2, Neurod1, Nkx6-1, Nlgn2, Nmu, Nmur1,
Nnat, Nos1, Nos2, Npff, Npy2r, Nr0b2, Nr1d1, Nr1h4, Nrxn1, Nucb2, Oga, Osbp, Oxct1, Pask, Pax8, Pck2, Pde1c, Pde3b, Pde4c, Pde8b, Pdx1, Per2, Pex5l, Pfkfb1, Pfkfb2,
Pfkl, Pfkm, Pick1, Pim3, Piwil4, Pla2g6, Ppard, Pparg, Ppp3ca, Ppp3cb, Prkce, Prkd1, Prkn, Psmd9, Ptger3, Ptger4, Ptpmt1, Ptpn11, Pyy, Rab8b, Rac1, Rasl10b, Rbp4, Rest, Rfx3,
Rfx6, Rph3al, Rptor, S100a8, S100a9, Sct, Selenot, Serp1, Sidt2, Sirt1, Sirt3, Sirt4, Sirt6, Slc16a1, Slc25a12, Slc25a22, Slc26a6, Slc2a2, Slc30a8, Slc8b1, Slc9b2, Sox4, Srebf1, Sri, Srrm3,
Sstr5, Stx4a, Stxbp4, Stxbp5l, Sybu, Syt7, Syt9, Sytl4, Tardbp, Tbc1d1, Tcf7l2, Tcirg1, Tfap2b, Tfr2, Tgs1, Tiam1, Tm7sf3, Tnf, Tnfsf11, Trh, Trpa1, Trpm2, Trpm4, Trpm5, Tunar,
Ucn, Ucn3, Ucp2, Uqcc2, Uts2, Vsnl1, Zbed6

Gene list: GOBP_REGULATION_OF_PEPTIDE_TRANSPORT
regulation of peptide transport
Exact source: GO:0090087
